Gene list: RKO
Species: Homo sapiens
Database: Enrichr library DepMap WG CRISPR Screens Sanger CellLines 2019
Set type: genes whose CRISPR knockout reduces the fitness of a cancer cell line
Resource: https://depmap.org/

Genes (794):
AARS2, AASDHPPT, ACLY, ACO2, ACTB, ACTR3C, ACTR8, ADAT2, AGAP6, AHCY, AHCYL1, AIFM1, AIRIM, AK2, AK4, ALDOC, ALG10B, ALG13, AMD1, ANAPC15, ANGEL2, ANKRD49, ANXA8L1, AP1S2, ARHGAP11A,
ARID1B, ARID2, ARID4B, ARMCX6, ASCC3, ASH2L, ASPM, ATAD1, ATIC, ATL2, ATP1B3, ATP5F1B, ATP5F1C, ATP5MGL, ATP5PB, ATP5PD, ATP5PF, ATP6V0E1, ATRN, AZI2, BAK1, BAP1, BARD1, BCS1L, BDP1,
BOLA3, BRAF, BRAP, BRCA2, BRD7, BRD8, BTAF1, BTBD7, BUD13, C19orf53, C1D, CAB39, CACYBP, CAD, CAMLG, CAND1, CARM1, CCAR1, CCDC102A, CCDC12, CCDC174, CCDC86, CCNC, CCNE2, CCSER1,
CD86, CDAN1, CDC25A, CDCA3, CDCA5, CDIPT, CDK12, CDK2, CDS2, CEND1, CENPT, CEP295, CEP44, CEP97, CFAP20, CFHR3, CFL1, CHD1, CHMP5, CHORDC1, CIAO2A, CIRSR, CKS2, CLASRP, CLEC18B,
CLPB, CMC1, CMTR1, CNOT1, CNOT4, CNOT9, COA5, COA6, COA7, COASY, COG1, COG3, COG7, COG8, COIL, COQ2, COQ4, COX10, COX11, COX15, COX16, COX20, COX4I1, COX5A, COX5B,
COX6A1, COX6B1, COX6C, COXFA4, CREBBP, CRLS1, CS, CSK, CTC1, CTDSPL2, CTPS1, CTU1, CWF19L2, CXXC1, CYB5B, CYB5R4, CYC1, CYCS, DARS2, DDTL, DDX1, DDX28, DDX3X, DDX55, DEFB129,
DHODH, DHPS, DHX30, DHX33, DHX35, DIDO1, DLD, DLST, DMAC2, DNAAF10, DNAJC11, DNAJC19, DNLZ, DNM1L, DNMT1, DOHH, DPAGT1, DPCD, DPH1, DPH5, DPH6, DPPA3, DPY30, DROSHA, DSTN,
EAF1, EAPP, EARS2, EEF1G, EFR3A, EIF2B1, EIF3H, EIF4B, EIF4G1, EIF4G2, EIF4H, ELP2, ELP5, ELP6, EMC1, EMC3, EMC4, EMC7, ERAL1, ERCC6-PGBD3, EXOSC10, F8A3, FAF2, FAIM, FAM204A,
FAM25A, FAM50A, FAM86C1P, FAR2, FARS2, FASN, FASTKD5, FBXL5, FDX1, FDXR, FEN1, FERMT1, FGG, FH, FKBPL, FMC1-LUC7L2, FNBP4, FNTB, FOSL1, FPGS, FTSJ3, FXN, FZR1, GAGE12H, GATB,
GCSH, GEMIN2, GET3, GFER, GFM1, GFPT1, GJA1, GLRX, GLRX5, GLUL, GML, GNB1L, GNPNAT1, GOLGA6B, GOLT1B, GOT2, GPATCH1, GPHRB, GRAP, GTF2H2, GTF2H3, GTF2H4, GTF3C3, GTF3C4, GTF3C5,
H2AB3, H2AZ1, H2BC21, H2BC5, H3-3B, H3C11, HBS1L, HCCS, HDAC1, HEATR3, HEMK2, HEPN1, HEXIM1, HIGD1A, HIGD2A, HIKESHI, HIRA, HMGB1, HNRNPA1, HNRNPF, HSCB, HSD17B10, HSD17B12, HUS1, HUWE1,
IBA57, ICE2, IDH3A, IER3IP1, IFNL2, IGLON5, IL18, IL9R, IMMT, INO80B, INTS12, INTS5, IPO7, IPO9, ISCA1, ISCA2, IST1, ITGAV, ITPK1, KANSL1, KCTD9, KDSR, KNTC1, KRABD4, KRT81,
KRT86, KRTAP12-4, KRTAP5-8, KRTAP9-2, KRTAP9-6, LAGE3, LARP7, LARS2, LCE5A, LCMT1, LENG8, LEO1, LGALS9, LGALS9C, LIAS, LIMS4, LIPT1, LLPH, LRPPRC, LSM10, LSM12, LUC7L2, LYRM7, LYZL2, MARS2,
MATR3, MAU2, MBTPS1, MBTPS2, MCAT, MCMBP, MCPH1, MCTS1, MDM4, MECR, MED12, MED23, MED24, MED29, METAP1, METAP2, METTL15, METTL3, MICOS10, MIR646HG, MIS18A, MIS18BP1, MLST8, MLX, MMS19,
MNAT1, MOCS3, MPHOSPH6, MRE11, MRGBP, MRPL10, MRPL11, MRPL14, MRPL16, MRPL17, MRPL18, MRPL19, MRPL2, MRPL20, MRPL21, MRPL23, MRPL24, MRPL27, MRPL28, MRPL3, MRPL32, MRPL35, MRPL37, MRPL38, MRPL39,
MRPL4, MRPL41, MRPL43, MRPL44, MRPL45, MRPL47, MRPL48, MRPL49, MRPL50, MRPL53, MRPL54, MRPL55, MRPL58, MRPL9, MRPS12, MRPS15, MRPS17, MRPS18C, MRPS2, MRPS22, MRPS24, MRPS25, MRPS27, MRPS30, MRPS33,
MRPS34, MRPS35, MRPS5, MRPS7, MT1B, MT1H, MTCH2, MTERF4, MTFMT, MTG2, MTHFD1, MTIF2, MTPAP, MTRF1, MTRF1L, MTX2, MVD, MYBL2, MYH9, MZF1, NAA25, NAE1, NAMPT, NANOGNB, NARS2,
NASP, NBAS, NBPF4, NDC1, NDE1, NDOR1, NDRG3, NDUFA10, NDUFA11, NDUFA13, NDUFA3, NDUFA5, NDUFA6, NDUFA8, NDUFA9, NDUFAB1, NDUFAF1, NDUFAF3, NDUFAF4, NDUFAF7, NDUFB1, NDUFB2, NDUFB4, NDUFB5, NDUFB7,
NDUFB8, NDUFC1, NDUFC2, NDUFS1, NDUFS2, NDUFS5, NDUFS7, NDUFS8, NDUFV1, NDUFV2, NELFA, NFU1, NFYB, NHLRC2, NME6, NMNAT1, NMT1, NOC3L, NOLC1, NOP53, NOP9, NOSIP, NPEPPS, NRBF2, NRDC,
NSMCE1, NSMCE2, NSMCE3, NSMCE4A, NSUN4, NUBPL, NUMA1, NUP37, NXF2, NXT1, OGDH, OIP5, OLA1, ORC3, ORC5, OSBP, OTUD4, PAF1, PARS2, PAXBP1, PDAP1, PDCD5, PDSS1, PEA15, PELO,
PEX13, PFAS, PFDN1, PFDN4, PFDN5, PFN1, PGK1, PGM3, PGS1, PIK3C3, PIK3CA, PIK3R4, PLA2G10, PLEKHG4, PM20D1, PMVK, PNISR, PNKP, POLG, POLG2, POLQ, POLR1D, POLR1E, POLR1G, POLR2M,
POLR3D, POLRMT, POT1, POU5F1, PPAN-P2RY11, PPCS, PPIE, PPP1CA, PPP2CA, PPP2R2A, PPP2R3C, PPP3R1, PPP6C, PPP6R3, PRAC1, PRB1, PRCC, PRDM10, PRKRA, PRP4K, PRPF39, PSMD8, PSMG1, PSMG2, PTBP1,
PTCD3, PTK2, PTMS, PTPA, PTPMT1, PYURF, QRSL1, RAD50, RAD51D, RAD9A, RAET1G, RAP1B, RARS2, RBM26, RBM28, RBSN, RFK, RGPD2, RICTOR, RIMBP3B, RMI1, RMND1, RNASEH2A, RNASEK, RNF103-CHMP3,
RNF145, RNF8, RPIA, RPL10, RPL22L1, RPL29, RPL36AL, RPN1, RPN2, RPUSD4, RRAGC, RTCB, RTRAF, SARS2, SART1, SASS6, SAT2, SCAP, SCGB1C1, SCO1, SCO2, SDHA, SDHAF1, SDHAF2, SDHB,
SDHD, SEC61B, SEC63, SERBP1, SETD1B, SFSWAP, SFTA2, SHQ1, SIGLEC11, SLC25A26, SLC25A5, SLC31A1, SLC38A2, SLC3A2, SLC4A7, SLC7A5, SLIRP, SMS, SNIP1, SNRNP48, SNRPC, SNX6, SOD2, SOFU1, SPAG5,
SPIC, SPIN2A, SPRR1B, SPRR2G, SREK1IP1, SRF, SRPRB, SRSF6, SSBP1, STIL, STK11, STN1, SUMO1, SUMO2, SUPT4H1, SURF6, SUZ12, SVBP, TACC3, TADA2B, TAF13, TAF1D, TAF2, TAF5, TAF8,
TAMM41, TBCC, TBCE, TCAF1, TCEA1, TCEAL7, TCERG1, TCP11X2, TDP2, TECR, TEFM, TELO2, TEN1, TENT4B, TFAM, TFB1M, TFB2M, THAP12, THG1L, TIMM17A, TIMM22, TIMM23, TIMM29, TIMM50, TIMMDC1,
TIPRL, TKT, TLK2, TMEM242, TMEM258, TNPO1, TOE1, TOMM20, TOMM70, TPI1, TPK1, TPRKB, TPTE2, TRA2B, TRIM28, TRIM33, TRIM37, TRIM61, TRIP13, TRMT10C, TRMT11, TRMT6, TRMT61A, TRNAU1AP, TRPM7,
TRUB2, TSEN54, TTC19, TTC4, TTC7A, TTF2, TUBB4B, TUBD1, TUBE1, TUFM, TVP23C-CDRT4, TWNK, UBA3, UBE2D2, UBE2S, UGDH, UGP2, ULBP2, UMPS, UPK3BL1, UQCR10, UQCRB, UQCRC1, UQCRC2, UQCRH,
UQCRQ, URM1, UROD, USP7, USP9X, UTP23, UVRAG, VARS2, VBP1, VCF2, VEZT, VHL, VMA12, VMA21, VMA22, VPS13D, VPS35, VPS36, VPS37A, VPS52, VPS53, VPS72, WAC, WAPL, WARS2,
WBP1, WDR24, WDR48, WDR55, WDR7, WDR74, WDR83, WRN, XAGE3, XCL1, XPOT, XRCC2, XRCC3, XRN1, YARS2, YEATS4, YME1L1, YPEL5, YWHAE, YWHAZ, ZC3H13, ZCCHC7, ZCRB1, ZFAND5, ZFP36L1,
ZFR, ZNF141, ZNF148, ZNF181, ZNF273, ZNF284, ZNF285, ZNF484, ZNF486, ZNF519, ZNF559, ZNF587, ZNF706, ZNF730, ZNF85, ZNHIT3, ZRANB2, ZRSR2, ZWILCH
